Perivascular macrophage, Brain
Homo sapiens, CellMarker 2.0

Papers: Diversity of transcriptomic microglial phenotypes in aging and Alzheimer's disease. Alzheimer's & dementia : the journal of the Alzheimer's Association 2021 (PMID 34223696)
Tissue: Brain
Condition: normal

Marker genes (1):
- MRC1 (mannose receptor C-type 1): reported as CD206; review (PMID 34223696)
